# IPA-3

Organism: Homo sapiens
Source: DSigDB
Evidence: kinase inhibitor profiling, MRC panel

Targets (33):
- PRKD1 (protein kinase D1): 10.0% of control activity at 5.00uM
- MAP3K11 (mitogen-activated protein kinase kinase kinase 11): 9.0% of control activity at 1.00uM; 2.0% of control activity at 5.00uM
- AURKA (aurora kinase A): 2.0% of control activity at 1.00uM; 2.0% of control activity at 5.00uM
- AKT2 (AKT serine/threonine kinase 2): 1.0% of control activity at 1.00uM; 0.0% of control activity at 10.00uM; 0.0% of control activity at 5.00uM
- RPS6KA3 (ribosomal protein S6 kinase A3): 12.0% of control activity at 1.00uM; 6.0% of control activity at 10.00uM; 6.0% of control activity at 5.00uM
- PLK1 (polo like kinase 1): 9.0% of control activity at 10.00uM; 12.0% of control activity at 5.00uM
- MAPK15 (mitogen-activated protein kinase 15): 2.0% of control activity at 1.00uM; 1.0% of control activity at 5.00uM
- MELK (maternal embryonic leucine zipper kinase): 13.0% of control activity at 1.00uM; 14.0% of control activity at 5.00uM
- MAPKAPK3 (MAPK activated protein kinase 3): 10.0% of control activity at 5.00uM
- CAMK1 (calcium/calmodulin dependent protein kinase I): 6.0% of control activity at 1.00uM; 7.0% of control activity at 10.00uM; 3.0% of control activity at 5.00uM
- AURKB (aurora kinase B): 2.0% of control activity at 1.00uM; 5.0% of control activity at 10.00uM; 2.0% of control activity at 5.00uM
- MAP3K9 (mitogen-activated protein kinase kinase kinase 9): 4.0% of control activity at 5.00uM
- MAPK3 (mitogen-activated protein kinase 3): 9.0% of control activity at 1.00uM; 8.0% of control activity at 10.00uM; 6.0% of control activity at 5.00uM
- PRKCZ (protein kinase C zeta): 11.0% of control activity at 5.00uM
- NEK2 (NIMA related kinase 2): 10.0% of control activity at 1.00uM; 8.0% of control activity at 5.00uM
- PIM1 (Pim-1 proto-oncogene, serine/threonine kinase): 15.0% of control activity at 5.00uM
- BRSK2 (BR serine/threonine kinase 2): 14.0% of control activity at 5.00uM
- MAP4K2 (mitogen-activated protein kinase kinase kinase kinase 2): 2.0% of control activity at 5.00uM
- HIPK2 (homeodomain interacting protein kinase 2): 15.0% of control activity at 5.00uM
- PAK2 (p21 (RAC1) activated kinase 2): 5.0% of control activity at 1.00uM; 2.0% of control activity at 5.00uM
- IKBKE (inhibitor of nuclear factor kappa B kinase subunit epsilon): 7.0% of control activity at 1.00uM; 4.0% of control activity at 5.00uM
- MAP3K7 (mitogen-activated protein kinase kinase kinase 7): 15.0% of control activity at 5.00uM
- SYK (spleen associated tyrosine kinase): 12.0% of control activity at 5.00uM
- IKBKB (inhibitor of nuclear factor kappa B kinase subunit beta): 6.0% of control activity at 5.00uM
- STK3 (serine/threonine kinase 3): 5.0% of control activity at 1.00uM; 6.0% of control activity at 5.00uM
- FGFR1 (fibroblast growth factor receptor 1): 4.0% of control activity at 5.00uM
- IRAK4 (interleukin 1 receptor associated kinase 4): 9.0% of control activity at 5.00uM
- MINK1 (misshapen like kinase 1): 3.0% of control activity at 1.00uM; 1.0% of control activity at 5.00uM
- NUAK1 (NUAK family kinase 1): 11.0% of control activity at 1.00uM; 6.0% of control activity at 5.00uM
- RPS6KB1 (ribosomal protein S6 kinase B1): 3.0% of control activity at 10.00uM; 14.0% of control activity at 5.00uM
- STK26 (serine/threonine kinase 26): 6.0% of control activity at 1.00uM; 8.0% of control activity at 5.00uM
- FLT1 (fms related receptor tyrosine kinase 1): 6.0% of control activity at 1.00uM; 4.0% of control activity at 5.00uM
- NEK6 (NIMA related kinase 6): 11.0% of control activity at 5.00uM
